Disease: Abnormal myocardium morphology
Species: Homo sapiens
Database: DisGeNET, all sources
UMLS: C4025758
Class: Anatomical Abnormality

Score 0.1 to 0.3 (19):
- FAS (Fas cell surface death receptor)
- C4A (complement C4A (Chido/Rodgers blood group))
- SCARB2 (scavenger receptor class B member 2)
- CCR1 (C-C motif chemokine receptor 1)
- GBA1 (glucosylceramidase beta 1)
- HLA-B (major histocompatibility complex, class I, B)
- IL10 (interleukin 10)
- IL12A (interleukin 12A)
- MEFV (MEFV innate immunity regulator, pyrin)
- STAT4 (signal transducer and activator of transcription 4)
- TLR4 (toll like receptor 4)
- TNFRSF1A (TNF receptor superfamily member 1A)
- FGF23 (fibroblast growth factor 23)
- KLRC4 (killer cell lectin like receptor C4)
- IKZF1 (IKAROS family zinc finger 1)
- ERAP1 (endoplasmic reticulum aminopeptidase 1)
- IL23R (interleukin 23 receptor)
- UBAC2 (UBA domain containing 2)
- IL12A-AS1 (IL12A antisense RNA 1)
